Organism: Mus musculus
Source: Enrichr library MGI Mammalian Phenotype 2017
Set type: genes associated with a phenotype

Genes (21):
- Aire (autoimmune regulator)
- Ccr1 (C-C motif chemokine receptor 1)
- Cd300lf (CD300 molecule like family member F)
- Cebpb (CCAAT/enhancer binding protein beta)
- Dmd (dystrophin, muscular dystrophy)
- Dusp4 (dual specificity phosphatase 4)
- Grn (granulin)
- Ifng (interferon gamma)
- Itgax (integrin alpha X)
- Map4k1 (mitogen-activated protein kinase kinase kinase kinase 1)
- Mefv (Mediterranean fever)
- Mir21a (microRNA 21a)
- Pink1 (PTEN induced putative kinase 1)
- Ptpn2 (protein tyrosine phosphatase, non-receptor type 2)
- Ptpn22 (protein tyrosine phosphatase, non-receptor type 22 (lymphoid))
- Samsn1 (SAM domain, SH3 domain and nuclear localization signals, 1)
- Sirt7 (sirtuin 7)
- Stat6 (signal transducer and activator of transcription 6)
- TNFRSF10A
- Tnfsf12 (tumor necrosis factor (ligand) superfamily, member 12)
- Trafd1 (TRAF type zinc finger domain containing 1)

Gene list: MP:0008663 increased interleukin-12 secretion
